# negative regulation of natural killer cell mediated cytotoxicity directed against tumor cell target (GO:0002859)

Organism: Mus musculus
Source: miEAA, GO Annotations indirect mature

microRNAs (26):
- mmu-miR-1199-5p
- mmu-miR-130b-3p
- mmu-miR-181b-5p
- mmu-miR-1964-5p
- mmu-miR-29b-2-5p
- mmu-miR-344d-3p
- mmu-miR-344e-3p
- mmu-miR-369-3p
- mmu-miR-374b-5p
- mmu-miR-374c-5p
- mmu-miR-410-3p
- mmu-miR-466d-5p
- mmu-miR-466f
- mmu-miR-466f-5p
- mmu-miR-466h-5p
- mmu-miR-466i-5p
- mmu-miR-466j
- mmu-miR-466k
- mmu-miR-466l-5p
- mmu-miR-466m-5p
- mmu-miR-466n-5p
- mmu-miR-467e-5p
- mmu-miR-467h
- mmu-miR-511-3p
- mmu-miR-669m-5p
- mmu-miR-677-5p
